microRNA set: ITSN1
Species: Homo sapiens
Database: miEAA, miRTarBase mature

microRNAs (2):
hsa-miR-194-5p, hsa-miR-296-3p
